Set: elane
Species: Homo sapiens
Database: Harmonizome dataset GeneRIF Biological Term Annotations
Description: elastase, neutrophil expressed. Elastases form a subfamily of serine proteases that hydrolyze many proteins in addition to elastin. Humans have six elastase genes which encode the structurally similar proteins. The product of this gene hydrolyzes proteins within specialized neutrophil lysosomes, called azurophil granules, as well as proteins of the extracellular matrix following the protein's release from activated neutrophils. The enzyme may play a role in degenerative and inflammatory diseases by its proteolysis of collagen-IV and elastin of the extracellular matrix. This protein degrades the outer membrane protein A (OmpA) of E. coli as well as the virulence factors of such bacteria as Shigella, Salmonella and Yersinia. Mutations in this gene are associated with cyclic neutropenia and severe congenital neutropenia (SCN). This gene is clustered with other serine protease gene family members, azurocidin 1 and proteinase 3 genes, at chromosome 19pter. All 3 genes are expressed coordinately and their protein products are packaged together into azurophil granules during neutrophil differentiation. [provided by RefSeq, May 2009] (NCBI Entrez Gene Database, 1991)
Set type: biological term
Association: gene-biological term associations from literature-supported statements describing functions of genes
Measurement: association by literature curation

Genes (7):
CTSG, YPEL5, HAX1, G6PC3, ELANE, PPP1CB, WNT3A
